# Abnormal sacrum morphology

Organism: Homo sapiens
Source: DisGeNET, all sources
Class: Anatomical Abnormality

Score 0.1 to 0.3 (17):
- RUNX2 (RUNX family transcription factor 2)
- ERF (ETS2 repressor factor)
- FGFR3 (fibroblast growth factor receptor 3)
- FGFR2 (fibroblast growth factor receptor 2)
- HOXD13 (homeobox D13)
- KIF22 (kinesin family member 22)
- MEOX1 (mesenchyme homeobox 1)
- NOTCH3 (notch receptor 3)
- PDGFRB (platelet derived growth factor receptor beta)
- RET (ret proto-oncogene)
- TBX6 (T-box transcription factor 6)
- ITGA8 (integrin subunit alpha 8)
- GDF3 (growth differentiation factor 3)
- FGF20 (fibroblast growth factor 20)
- SRD5A3 (steroid 5 alpha-reductase 3)
- GREB1L (GREB1 like retinoic acid receptor coactivator)
- GDF6 (growth differentiation factor 6)

UMLS: C4025250
